Nucleolin (NCL)
Therapeutic Target Database, clinical trial target

Gene: NCL
Synonyms: Protein C23
Function: It is found associated with intranucleolar chromatin and pre-ribosomal particles. It induces chromatin decondensation by binding to histone H1. It is thought to play a role in pre-rRNA transcription and ribosome assembly. May play a role in the process of transcriptional elongation. Binds RNA oligonucleotides with 5'-UUAGGG-3' repeats more tightly than the telomeric single-stranded DNA 5'-TTAGGG-3' repeats. Nucleolin is the major nucleolar protein of growing eukaryotic cells.

Drugs by highest clinical status
Phase 2: ACT-GRO-777; Itarnafloxin (inhibitor)
Phase 1/2: IPP-204106 (modulator)
